# hereditary peripheral neuropathy

Organism: Homo sapiens
Source: GenCC gene-disease validity submissions

Genes (9):
- ARHGEF10 (Rho guanine nucleotide exchange factor 10): limited (autosomal dominant, Ambry Genetics)
- BANF1 (barrier to autointegration nuclear assembly factor 1): limited (autosomal dominant, PanelApp Australia) PMID:21549337 PMID:32783369
- IGHMBP2 (immunoglobulin mu DNA binding protein 2): definitive (autosomal recessive, ClinGen) PMID:7749225 PMID:11528396; strong (autosomal recessive, PanelApp Australia) PMID:25439726
- IQGAP3 (IQ motif containing GTPase activating protein 3): limited (autosomal dominant, PanelApp Australia)
- KBTBD13 (kelch repeat and BTB domain containing 13): limited (autosomal recessive, PanelApp Australia) PMID:31167812
- PLEKHG5 (pleckstrin homology and RhoGEF domain containing G5): strong (autosomal recessive, PanelApp Australia) PMID:17564964 PMID:23777631
- SARS1 (seryl-tRNA synthetase 1): strong (autosomal dominant, PanelApp Australia) PMID:28236339 PMID:34570399
- SCN9A (sodium voltage-gated channel alpha subunit 9): strong (semidominant, PanelApp Australia)
- TRPA1 (transient receptor potential cation channel subfamily A member 1): limited (autosomal dominant, Ambry Genetics)

Identifier: MONDO:0020127
